Organism: Mus musculus
Source: Enrichr library MGI Mammalian Phenotype 2017
Set type: genes associated with a phenotype

Genes (60):
- Mtch2 (mitochondrial carrier 2)
- Adamts9 (ADAM metallopeptidase with thrombospondin type 1 motif 9)
- Bmp5 (bone morphogenetic protein 5)
- Elf5 (E74-like factor 5)
- Amn (amnionless)
- Ctnnb1 (catenin beta 1)
- Tfap2c (transcription factor AP-2, gamma)
- Smad2 (SMAD family member 2)
- Acvr1 (activin A receptor, type 1)
- Ext2 (exostosin glycosyltransferase 2)
- Pofut2 (protein O-fucosyltransferase 2)
- Gdf3 (growth differentiation factor 3)
- Fgf8 (fibroblast growth factor 8)
- Tenm4 (teneurin transmembrane protein 4)
- Metap2 (methionine aminopeptidase 2)
- Ppp2ca (protein phosphatase 2 (formerly 2A), catalytic subunit, alpha isoform)
- Myl1 (myosin, light polypeptide 1)
- Srf (serum response factor)
- Mesp2 (mesoderm posterior 2)
- Tsg101 (tumor susceptibility gene 101)
- Mesp1 (mesoderm posterior 1)
- Nf2 (neurofibromin 2)
- Slc31a1 (solute carrier family 31, member 1)
- Dhx9 (DExH-box helicase 9)
- Macf1 (microtubule-actin crosslinking factor 1)
- Cripto (cripto, EGF-CFC family member)
- Pik3c3 (phosphatidylinositol 3-kinase catalytic subunit type 3)
- Cops3 (COP9 signalosome subunit 3)
- Nfe2l1 (nuclear factor, erythroid derived 2,-like 1)
- Rad51 (RAD51 recombinase)
- Foxa2 (forkhead box A2)
- Tjp2 (tight junction protein 2)
- Bmpr2 (bone morphogenetic protein receptor type 2)
- Eomes (eomesodermin)
- Gclc (glutamate-cysteine ligase, catalytic subunit)
- Prickle1 (prickle planar cell polarity protein 1)
- Bmpr1a (bone morphogenetic protein receptor, type 1A)
- Arc (activity regulated cytoskeletal-associated protein)
- Pknox1 (Pbx/knotted 1 homeobox)
- Wnt3 (WNT family member 3)
- Rac1 (Rac family small GTPase 1)
- Brca1 (breast cancer 1, early onset)
- Smad4 (SMAD family member 4)
- Ext1 (exostosin glycosyltransferase 1)
- Gnpnat1 (glucosamine-phosphate N-acetyltransferase 1)
- Chd8 (chromodomain helicase DNA binding protein 8)
- Hnf4a (hepatic nuclear factor 4, alpha)
- Xrcc1 (X-ray repair complementing 1)
- Nsd1 (nuclear receptor-binding SET-domain protein 1)
- Bptf (bromodomain PHD finger transcription factor)
- Mesd (mesoderm development LRP chaperone)
- Wls (wntless WNT ligand secretion mediator)
- Ppp1r8 (protein phosphatase 1, regulatory subunit 8)
- Chrd (chordin)
- Acvr1b (activin A receptor, type 1B)
- Stat3 (signal transducer and activator of transcription 3)
- Ecsit (ECSIT signalling integrator)
- Foxd3 (forkhead box D3)
- Arid1a (AT-rich interaction domain 1A)
- Eif4g2 (eukaryotic translation initiation factor 4, gamma 2)

Gene list: MP:0001683 absent mesoderm
